Disease: Magnesium Deficiency
Species: Homo sapiens
Database: DisGeNET, all sources
UMLS: C0024473
Class: Disease or Syndrome

Score 0.3 or more (1):
- FXYD2 (FXYD domain containing ion transport regulator 2)

Score below 0.1, mostly text-mined (7):
- ATP12A (ATPase H+/K+ transporting non-gastric alpha2 subunit)
- ATP4A (ATPase H+/K+ transporting subunit alpha)
- ELN (elastin)
- IL6 (interleukin 6)
- TNF (tumor necrosis factor)
- TRPM7 (transient receptor potential cation channel subfamily M member 7)
- SLC41A1 (solute carrier family 41 member 1)
